Kit receptor signaling
Homo sapiens, Harmonizome dataset WikiPathways Pathways 2024

Link: https://www.wikipathways.org/pathways/WP304.html
Set type: pathway
Association: protein-pathway associations from curated pathways
Measurement: association by literature curation

Genes (53):
- AKT1 (AKT serine/threonine kinase 1)
- BAD (BCL2 associated agonist of cell death)
- BTK (Bruton tyrosine kinase)
- CBL (Cbl proto-oncogene)
- CRK (CRK proto-oncogene, adaptor protein)
- CRKL (CRK like proto-oncogene, adaptor protein)
- DOK1 (docking protein 1)
- EP300 (EP300 lysine acetyltransferase)
- FOXO3 (forkhead box O3)
- FYN (FYN proto-oncogene, Src family tyrosine kinase)
- GAB2 (GRB2 associated binding protein 2)
- GRB10 (growth factor receptor bound protein 10)
- GRB2 (growth factor receptor bound protein 2)
- GRB7 (growth factor receptor bound protein 7)
- HRAS (HRas proto-oncogene, GTPase)
- INPP5D (inositol polyphosphate-5-phosphatase D)
- JAK2 (Janus kinase 2)
- KIT (KIT proto-oncogene, receptor tyrosine kinase)
- KITLG (KIT ligand)
- LYN (LYN proto-oncogene, Src family tyrosine kinase)
- MAP2K1 (mitogen-activated protein kinase kinase 1)
- MAP2K2 (mitogen-activated protein kinase kinase 2)
- MAPK1 (mitogen-activated protein kinase 1)
- MAPK14 (mitogen-activated protein kinase 14)
- MAPK3 (mitogen-activated protein kinase 3)
- MAPK8 (mitogen-activated protein kinase 8)
- MAPT (microtubule associated protein tau)
- MATK (megakaryocyte-associated tyrosine kinase)
- MITF (melanocyte inducing transcription factor)
- PIK3R1 (phosphoinositide-3-kinase regulatory subunit 1)
- PIK3R2 (phosphoinositide-3-kinase regulatory subunit 2)
- PLCG1 (phospholipase C gamma 1)
- PRKCA (protein kinase C alpha)
- PRKCB (protein kinase C beta)
- PTPN11 (protein tyrosine phosphatase non-receptor type 11)
- PTPN6 (protein tyrosine phosphatase non-receptor type 6)
- RAF1 (Raf-1 proto-oncogene, serine/threonine kinase)
- RPS6 (ribosomal protein S6)
- RPS6KA1 (ribosomal protein S6 kinase A1)
- RPS6KA3 (ribosomal protein S6 kinase A3)
- RPS6KB1 (ribosomal protein S6 kinase B1)
- SH2B2 (SH2B adaptor protein 2)
- SHC1 (SHC adaptor protein 1)
- SOCS1 (suppressor of cytokine signaling 1)
- SOCS6 (suppressor of cytokine signaling 6)
- SOS1 (SOS Ras/Rac guanine nucleotide exchange factor 1)
- SRC (SRC proto-oncogene, non-receptor tyrosine kinase)
- STAT1 (signal transducer and activator of transcription 1)
- STAT3 (signal transducer and activator of transcription 3)
- STAT5A (signal transducer and activator of transcription 5A)
- STAT5B (signal transducer and activator of transcription 5B)
- TEC (tec protein tyrosine kinase)
- VAV1 (vav guanine nucleotide exchange factor 1)
